Organism: Canis lupus familiaris
Source: Gene Ontology annotations
Aspect: biological process
Evidence codes: IBA biological aspect of ancestor; IEA electronic annotation; ISS sequence or structural similarity

Genes annotated directly (4):
- FITM1 (fat storage inducing transmembrane protein 1): involved in, IBA; IEA
- NR4A1 (nuclear receptor subfamily 4 group A member 1): involved in, ISS
- PSMB8 (proteasome 20S subunit beta 8): involved in, ISS; IEA
- TMEM120B (transmembrane protein 120B): involved in, IBA; IEA

Genes annotated directly: involved in, IEA (33):
- ADGRF1 (adhesion G protein-coupled receptor F1)
- ADGRF5 (adhesion G protein-coupled receptor F5)
- ADIG (adipogenin)
- ALOXE3 (arachidonate lipoxygenase 3)
- ATF5 (activating transcription factor 5)
- BBS1 (Bardet-Biedl syndrome 1)
- BBS2 (Bardet-Biedl syndrome 2)
- BBS4 (Bardet-Biedl syndrome 4)
- C1QTNF3 (C1q and TNF related 3)
- CIDEA
- CLIP3 (CAP-Gly domain containing linker protein 3)
- CNTN2 (contactin 2)
- EP300 (E1A binding protein p300)
- FAM120B (family with sequence similarity 120 member B)
- FFAR2 (free fatty acid receptor 2)
- FFAR4 (free fatty acid receptor 4)
- GATA2 (GATA binding protein 2)
- GLIS1 (GLIS family zinc finger 1)
- INHBB (inhibin subunit beta B)
- MKKS (MKKS centrosomal shuttling protein)
- NR4A2 (nuclear receptor subfamily 4 group A member 2)
- NR4A3 (nuclear receptor subfamily 4 group A member 3)
- SDF4
- SENP2 (SUMO specific peptidase 2)
- SMAD6 (SMAD family member 6)
- TCF7L2 (transcription factor 7 like 2)
- TFAP2B (transcription factor AP-2 beta)
- TLE3 (TLE family member 3, transcriptional corepressor)
- TMEM120A (transmembrane protein 120A)
- TRIM32 (tripartite motif containing 32)
- TTC8 (tetratricopeptide repeat domain 8)
- ZBTB7A (zinc finger and BTB domain containing 7A)
- ZFPM2 (zinc finger protein, FOG family member 2)

Further genes annotated to more specific terms (8):
ATF2, CEBPB, NPR2, PPARG, SACK1A, SLC39A13, YTHDC1, ZNF516

GO term: fat cell differentiation
The process in which a relatively unspecialized cell acquires specialized features of an adipocyte, an animal connective tissue cell specialized for the synthesis and storage of fat.
Identifier: GO:0045444
Synonyms: adipocyte cell differentiation; adipocyte differentiation; adipose cell differentiation
Parent terms: is a cell differentiation
Child terms with annotated genes: white fat cell differentiation (6); brown fat cell differentiation (7)
